# LAPATINIB

Organism: Homo sapiens
Source: DGIdb

Targets (29):
- CYP3A4 (cytochrome P450 family 3 subfamily A member 4): DTC
- ERBB2 (erb-b2 receptor tyrosine kinase 2): inhibitor; CGI, CIViC, ChEMBL, ClearityFoundationBiomarkers, ClearityFoundationClinicalTrial, DTC, DoCM, FDA, GuideToPharmacology, MyCancerGenome, MyCancerGenomeClinicalTrial, NCI, OncoKB, PharmGKB, TALC, TEND, TTD, TdgClinicalTrial
- KRAS (KRas proto-oncogene, GTPase): CGI
- NRG1 (neuregulin 1): CGI, CIViC
- ESR2 (estrogen receptor 2): PharmGKB
- ESR1 (estrogen receptor 1): CIViC, FDA, PharmGKB
- MET (MET proto-oncogene, receptor tyrosine kinase): CGI
- ABCB11 (ATP binding cassette subfamily B member 11): PharmGKB
- HLA-C (major histocompatibility complex, class I, C): PharmGKB
- ERBB3 (erb-b2 receptor tyrosine kinase 3): CGI, CIViC, DoCM, PharmGKB
- CCND1 (cyclin D1): PharmGKB
- YES1 (YES proto-oncogene 1, Src family tyrosine kinase): DTC
- NF2 (NF2, moesin-ezrin-radixin like (MERLIN) tumor suppressor): CGI
- HLA-DQA1 (major histocompatibility complex, class II, DQ alpha 1): FDA, PharmGKB
- HLA-A (major histocompatibility complex, class I, A): PharmGKB
- RET (ret proto-oncogene): DTC
- PGR (progesterone receptor): FDA, PharmGKB
- CDKN1B (cyclin dependent kinase inhibitor 1B): CIViC
- EGFR (epidermal growth factor receptor): inhibitor; CGI, CIViC, CancerCommons, ChEMBL, ClearityFoundationClinicalTrial, DTC, DoCM, GuideToPharmacology, MyCancerGenomeClinicalTrial, OncoKB, PharmGKB, TALC, TEND, TTD, TdgClinicalTrial
- PTEN (phosphatase and tensin homolog): CIViC
- BRAF (B-Raf proto-oncogene, serine/threonine kinase): JAX-CKB
- EEF2K (eukaryotic elongation factor 2 kinase): TTD
- HLA-B (major histocompatibility complex, class I, B): PharmGKB
- AURKB (aurora kinase B): DTC
- CYP3A5 (cytochrome P450 family 3 subfamily A member 5): DTC
- HLA-DRB1 (major histocompatibility complex, class II, DR beta 1): FDA
- PIK3CA (phosphatidylinositol-4,5-bisphosphate 3-kinase catalytic subunit alpha): CIViC, JAX-CKB, PharmGKB
- ERBB4 (erb-b2 receptor tyrosine kinase 4): CGI, CIViC, DTC, DoCM, PharmGKB
- BIRC5 (baculoviral IAP repeat containing 5): NCI
